Compound: XANOMELINE
Species: Homo sapiens
Database: Probes & Drugs

Targets (33):
- CHRM4 (cholinergic receptor muscarinic 4): agonist, partial agonist; biochemical pActivity 7.55; cellular pActivity 7.6; drug target
- ADRA1A (adrenoceptor alpha 1A): cellular pActivity 4.88
- CHRM2 (cholinergic receptor muscarinic 2): agonist; biochemical pActivity 7.15; cellular pActivity 6.56
- HTR7 (5-hydroxytryptamine receptor 7): agonist; biochemical pActivity 6.9
- SLC18A2 (solute carrier family 18 member A2): biochemical pActivity 5.75
- CHRM1 (cholinergic receptor muscarinic 1): agonist, partial agonist; biochemical pActivity 7.3; cellular pActivity 7.06
- HTR2B (5-hydroxytryptamine receptor 2B): antagonist; biochemical pActivity 7.7; cellular pActivity 7.7
- SCN5A (sodium voltage-gated channel alpha subunit 5): cellular pActivity 4.72
- HTR1A (5-hydroxytryptamine receptor 1A): agonist; biochemical pActivity 7.2
- PDE4A (phosphodiesterase 4A): biochemical pActivity 4.54
- ADRA2A (adrenoceptor alpha 2A): biochemical pActivity 5.86
- DRD3 (dopamine receptor D3): biochemical pActivity 6.56
- HTR1D (5-hydroxytryptamine receptor 1D): agonist; biochemical pActivity 8.2
- CACNA1C (calcium voltage-gated channel subunit alpha1 C): cellular pActivity 5.0
- SLC6A2 (solute carrier family 6 member 2): biochemical pActivity 5.56
- HRH3 (histamine receptor H3): biochemical pActivity 5.44
- CHRM5 (cholinergic receptor muscarinic 5): agonist, partial agonist; biochemical pActivity 7.05; cellular pActivity 6.68
- HTR6 (5-hydroxytryptamine receptor 6): agonist; biochemical pActivity 5.9
- SLC6A4 (solute carrier family 6 member 4): biochemical pActivity 4.73
- DRD1 (dopamine receptor D1): biochemical pActivity 5.91
- HTR2A (5-hydroxytryptamine receptor 2A): antagonist; biochemical pActivity 6.9
- HTR4 (5-hydroxytryptamine receptor 4): biochemical pActivity 6.6
- CHRM3 (cholinergic receptor muscarinic 3): agonist, partial agonist; biochemical pActivity 7.3; cellular pActivity 7.03
- DRD2 (dopamine receptor D2): biochemical pActivity 6.0
- HTR2C (5-hydroxytryptamine receptor 2C): antagonist; biochemical pActivity 7.4
- SLC6A3 (solute carrier family 6 member 3): biochemical pActivity 5.47
- KCNH2 (potassium voltage-gated channel subfamily H member 2): biochemical pActivity 5.89
- HTR1F (5-hydroxytryptamine receptor 1F): agonist; biochemical pActivity 6.5
- ADRA1B (adrenoceptor alpha 1B): biochemical pActivity 5.8
- ACHE (acetylcholinesterase (Yt blood group)): biochemical pActivity 4.76
- HTR1B (5-hydroxytryptamine receptor 1B): agonist; biochemical pActivity 7.3
- MAOA (monoamine oxidase A): biochemical pActivity 5.02
- HTR1E (5-hydroxytryptamine receptor 1E): agonist; biochemical pActivity 5.6
